Organism: Homo sapiens
Source: DISEASES (Jensen lab), knowledge channel; confidence from 1 to 5

Genes annotated directly (1):
- FMO3 (flavin containing dimethylaniline monoxygenase 3): confidence 5, MedlinePlus

Term: trimethylaminuria
An inherited metabolic disorder characterized by the inability to break down trimethylamine and has material basis in homozygous or compound heterozygous mutation in the gene encoding flavin-containing monooxygenase-3 on chromosome 1q24.
Identifier: DOID:0080361
Synonyms: fish malodor syndrome; fish odor syndrome; FMO3-related disorder; FMO3-RELATED DISORDERS; stale fish syndrome; TMAU
Parent terms: is a autosomal recessive disease; is a inherited metabolic disorder
